# Elevated expression in Foveolar cells (cell type)

Organism: Homo sapiens
Source: Human Protein Atlas

Genes (452):
- ARHGAP12: (cell type enhanced, 378.3 nCPM)
- CYP2C19: (cell type enhanced, 18.4 nCPM)
- DAPK2: (cell type enhanced, 267.3 nCPM)
- ENSG00000267881: (group enriched, 141.8 nCPM)
- TMC5: (cell type enhanced, 483.3 nCPM)
- HIGD1A: (cell type enhanced, 9.7 nCPM)
- PLSCR5: (cell type enhanced, 1.5 nCPM)
- DOK4: (cell type enhanced, 53.5 nCPM)
- ENSG00000265303: (cell type enhanced, 1.0 nCPM)
- DHRS9 (dehydrogenase/reductase 9): (cell type enhanced, 161.7 nCPM)
- TRPV3: (cell type enhanced, 14.5 nCPM)
- ANKRD22: (cell type enhanced, 83.0 nCPM)
- SLC9A2: (cell type enhanced, 150.5 nCPM)
- MUTYH (mutY DNA glycosylase): (cell type enhanced, 9.2 nCPM)
- INSC: (cell type enhanced, 18.9 nCPM)
- ELF3: (cell type enhanced, 957.8 nCPM)
- SRC: (cell type enhanced, 96.8 nCPM)
- ENSG00000285880: (cell type enhanced, 2.1 nCPM)
- MISP: (cell type enhanced, 103.8 nCPM)
- PHETA1: (cell type enhanced, 43.7 nCPM)
- TRNP1: (cell type enhanced, 112.0 nCPM)
- ABCC3: (cell type enhanced, 490.2 nCPM)
- SLC26A5 (solute carrier family 26 member 5): (cell type enhanced, 70.8 nCPM)
- HNF4G: (cell type enhanced, 168.7 nCPM)
- AGR2: (cell type enhanced, 3724.5 nCPM)
- ATP10B: (cell type enhanced, 289.6 nCPM)
- PSD3 (pleckstrin and Sec7 domain containing 3): (cell type enhanced, 965.5 nCPM)
- LRRC31: (cell type enhanced, 11.5 nCPM)
- NUSAP1: (cell type enhanced, 5.2 nCPM)
- SOX21: (cell type enhanced, 102.0 nCPM)
- CYP4F12: (cell type enhanced, 84.9 nCPM)
- ARHGEF16: (cell type enhanced, 63.1 nCPM)
- SULT1B1 (sulfotransferase family 1B member 1): (cell type enhanced, 162.6 nCPM)
- GBP3: (cell type enhanced, 79.0 nCPM)
- ADAP1: (cell type enhanced, 47.1 nCPM)
- MICALL2: (cell type enhanced, 180.0 nCPM)
- ADH1C: (cell type enhanced, 86.5 nCPM)
- MINAR2: (cell type enhanced, 1.2 nCPM)
- RHOF: (cell type enhanced, 115.2 nCPM)
- TESC (tescalcin): (cell type enhanced, 279.2 nCPM)
- FAM177B: (cell type enhanced, 266.6 nCPM)
- CYP3A5: (cell type enhanced, 1066.6 nCPM)
- RNPEPL1: (cell type enhanced, 121.7 nCPM)
- RIPK3: (cell type enhanced, 3.2 nCPM)
- LYPD6B: (cell type enhanced, 665.4 nCPM)
- SECTM1: (cell type enhanced, 51.7 nCPM)
- HCRT (hypocretin neuropeptide precursor): (cell type enhanced, 4.7 nCPM)
- ERN2: (cell type enhanced, 164.5 nCPM)
- CLDN18: (cell type enhanced, 2380.6 nCPM)
- C1orf210: (cell type enhanced, 46.1 nCPM)
- BNIP5: (cell type enhanced, 142.5 nCPM)
- MAPK3: (cell type enhanced, 172.9 nCPM)
- STX1A: (cell type enhanced, 27.5 nCPM)
- CYSTM1: (cell type enhanced, 2979.7 nCPM)
- GCNT4 (glucosaminyl (N-acetyl) transferase 4): (cell type enhanced, 114.0 nCPM)
- BCAS1: (cell type enhanced, 1033.2 nCPM)
- OAS3: (cell type enhanced, 46.2 nCPM)
- RAB27A: (cell type enhanced, 312.8 nCPM)
- EFNB2: (cell type enhanced, 209.3 nCPM)
- GOLM1: (cell type enhanced, 749.5 nCPM)
- VSIG1 (V-set and immunoglobulin domain containing 1): (cell type enhanced, 668.5 nCPM)
- IGLV1-44: (cell type enhanced, 5.3 nCPM)
- RAB19: (cell type enhanced, 13.0 nCPM)
- MYH14: (cell type enhanced, 479.3 nCPM)
- CHAC1: (cell type enhanced, 23.4 nCPM)
- RNASE4: (cell type enhanced, 96.5 nCPM)
- TRIM15: (cell type enhanced, 2.9 nCPM)
- PSMB10: (cell type enhanced, 5.0 nCPM)
- IGKV3D-20: (cell type enhanced, 2.4 nCPM)
- SCNN1B: (cell type enhanced, 149.6 nCPM)
- ABCC5: (cell type enhanced, 420.9 nCPM)
- ENSG00000288695: (cell type enhanced, 1.0 nCPM)
- CYP2C18: (cell type enhanced, 14.9 nCPM)
- NMS (neuromedin S): (cell type enhanced, 1.0 nCPM)
- OASL: (cell type enhanced, 201.5 nCPM)
- CREB3L1: (cell type enhanced, 132.0 nCPM)
- IQGAP3: (cell type enhanced, 13.3 nCPM)
- AOC1: (cell type enhanced, 80.3 nCPM)
- PTPRH: (cell type enhanced, 78.5 nCPM)
- CKMT1A: (cell type enhanced, 40.8 nCPM)
- CGN: (cell type enhanced, 94.2 nCPM)
- TMPRSS15: (cell type enhanced, 5.2 nCPM)
- SRXN1: (cell type enhanced, 7.5 nCPM)
- FBLIM1: (cell type enhanced, 228.4 nCPM)
- LYZ (lysozyme): (cell type enhanced, 3967.9 nCPM)
- IGHV4-59: (cell type enhanced, 6.8 nCPM)
- TBC1D3D: (group enriched, 3.7 nCPM)
- CDK5RAP3: (cell type enhanced, 74.6 nCPM)
- KCNE3: (cell type enhanced, 50.1 nCPM)
- HPGD: (cell type enhanced, 1121.8 nCPM)
- SYTL5: (cell type enhanced, 227.0 nCPM)
- SLC28A2: (cell type enhanced, 135.9 nCPM)
- PRSS16: (cell type enhanced, 30.4 nCPM)
- IKBKE: (cell type enhanced, 27.8 nCPM)
- TM4SF5: (cell type enhanced, 116.8 nCPM)
- SLC6A20: (cell type enhanced, 59.7 nCPM)
- PCDH1: (cell type enhanced, 65.5 nCPM)
- GPR142: (cell type enhanced, 1.0 nCPM)
- TCIRG1: (cell type enhanced, 116.7 nCPM)
- PDE4C: (cell type enhanced, 10.2 nCPM)
- TSPAN15: (cell type enhanced, 149.3 nCPM)
- F2RL1: (cell type enhanced, 141.7 nCPM)
- OAS2: (cell type enhanced, 20.1 nCPM)
- PLCXD1: (cell type enhanced, 110.2 nCPM)
- PLAC8: (cell type enhanced, 726.0 nCPM)
- ANO7: (cell type enhanced, 84.6 nCPM)
- IGLV1-36: (cell type enhanced, 1.2 nCPM)
- CCDC68: (cell type enhanced, 95.4 nCPM)
- GPT: (cell type enhanced, 78.7 nCPM)
- EEPD1 (endonuclease/exonuclease/phosphatase family domain containing 1): (cell type enhanced, 274.2 nCPM)
- DUSP4: (cell type enhanced, 126.6 nCPM)
- TMC4: (cell type enhanced, 43.0 nCPM)
- FBXO46: (cell type enhanced, 63.1 nCPM)
- FUT8: (cell type enhanced, 545.4 nCPM)
- SHROOM1: (cell type enhanced, 49.4 nCPM)
- ARL14: (cell type enhanced, 261.5 nCPM)
- LPIN2: (cell type enhanced, 385.3 nCPM)
- SYT16: (cell type enhanced, 89.3 nCPM)
- CAMSAP3: (cell type enhanced, 54.0 nCPM)
- ELMO3: (cell type enhanced, 45.6 nCPM)
- DNAH8: (cell type enhanced, 29.9 nCPM)
- CCDC88B: (cell type enhanced, 79.0 nCPM)
- ANXA10: (cell type enhanced, 1700.9 nCPM)
- H4C2: (cell type enhanced, 7.6 nCPM)
- RAB27B: (cell type enhanced, 566.9 nCPM)
- LGALS9B (galectin 9B): (group enriched, 220.2 nCPM)
- APOL2: (cell type enhanced, 158.7 nCPM)
- PARP3: (cell type enhanced, 21.5 nCPM)
- PTH: (cell type enhanced, 5.4 nCPM)
- MLPH: (cell type enhanced, 508.4 nCPM)
- GPR35: (cell type enhanced, 47.5 nCPM)
- GMDS: (cell type enhanced, 1577.2 nCPM)
- GKN2: (cell type enriched, 8392.2 nCPM)
- CMPK2: (cell type enhanced, 31.3 nCPM)
- CAPN5: (cell type enhanced, 155.5 nCPM)
- CRACR2B: (cell type enhanced, 129.9 nCPM)
- SMIM22: (cell type enhanced, 1107.7 nCPM)
- ELOVL6: (cell type enhanced, 277.7 nCPM)
- CTNND1: (cell type enhanced, 138.5 nCPM)
- INF2: (cell type enhanced, 200.6 nCPM)
- UNC5CL: (cell type enhanced, 83.5 nCPM)
- NPAS1: (cell type enhanced, 44.8 nCPM)
- SPATS2L (spermatogenesis associated serine rich 2 like): (cell type enhanced, 1143.5 nCPM)
- ADAMTS15: (cell type enhanced, 60.1 nCPM)
- MUCL3: (cell type enriched, 28.6 nCPM)
- MINDY4B: (cell type enhanced, 1.6 nCPM)
- ABHD17C: (cell type enhanced, 245.3 nCPM)
- ZBP1: (cell type enhanced, 12.5 nCPM)
- NQO1: (cell type enhanced, 711.0 nCPM)
- ADM2: (cell type enhanced, 7.4 nCPM)
- SDCBP2: (cell type enhanced, 340.7 nCPM)
- SHOX: (cell type enhanced, 2.3 nCPM)
- SEMA3B: (cell type enhanced, 133.7 nCPM)
- CHRNA7: (cell type enhanced, 14.4 nCPM)
- PTGER4: (cell type enhanced, 89.1 nCPM)
- CDC50B: (cell type enhanced, 97.2 nCPM)
- CXCL5: (cell type enhanced, 22.2 nCPM)
- MMEL1: (cell type enhanced, 3.3 nCPM)
- VILL: (cell type enhanced, 431.5 nCPM)
- SULT1C3 (sulfotransferase family 1C member 3): (cell type enhanced, 3.7 nCPM)
- USH1C (USH1 protein network component harmonin): (cell type enhanced, 63.1 nCPM)
- VSIG2 (V-set and immunoglobulin domain containing 2): (cell type enhanced, 956.4 nCPM)
- EFHD2: (cell type enhanced, 395.2 nCPM)
- IHH: (cell type enhanced, 25.0 nCPM)
- SPTSSB: (cell type enhanced, 215.3 nCPM)
- B4GALNT3: (cell type enhanced, 977.2 nCPM)
- NAPRT: (cell type enhanced, 154.5 nCPM)
- ITGB4: (cell type enhanced, 218.4 nCPM)
- FOXP4: (cell type enhanced, 48.2 nCPM)
- SLC35F6: (cell type enhanced, 1.0 nCPM)
- SLC26A9: (cell type enhanced, 61.6 nCPM)
- LIPH: (cell type enhanced, 1572.1 nCPM)
- SLC41A2: (cell type enhanced, 252.8 nCPM)
- PIP5K1B: (cell type enhanced, 659.7 nCPM)
- BTNL8: (group enriched, 163.2 nCPM)
- PLCD3: (cell type enhanced, 97.6 nCPM)
- DQX1: (cell type enhanced, 20.0 nCPM)
- CA2: (cell type enhanced, 3491.7 nCPM)
- STYK1: (cell type enhanced, 113.8 nCPM)
- MUC5AC (mucin 5AC, oligomeric mucus/gel-forming): (group enriched, 85.5 nCPM)
- TOR4A: (cell type enhanced, 26.6 nCPM)
- TMPRSS2: (cell type enhanced, 465.0 nCPM)
- NPW (neuropeptide W): (cell type enhanced, 64.1 nCPM)
- TCIM: (cell type enhanced, 263.0 nCPM)
- RNF103-CHMP3: (cell type enhanced, 73.8 nCPM)
- PRSS8: (cell type enhanced, 272.4 nCPM)
- GALNT6: (cell type enhanced, 327.6 nCPM)
- SCN10A (sodium voltage-gated channel alpha subunit 10): (cell type enhanced, 2.1 nCPM)
- ARHGEF35: (cell type enhanced, 3.6 nCPM)
- EPN3: (cell type enhanced, 38.1 nCPM)
- OR8A1: (cell type enhanced, 1.5 nCPM)
- HLA-F: (cell type enhanced, 104.6 nCPM)
- BPIFB4: (cell type enhanced, 1.5 nCPM)
- TRIM31: (cell type enhanced, 9.8 nCPM)
- ENSG00000273047: (cell type enhanced, 5.7 nCPM)
- SLC2A10: (cell type enhanced, 58.1 nCPM)
- LDHD: (cell type enhanced, 24.4 nCPM)
- HTR1B: (cell type enhanced, 2.7 nCPM)
- CLEC18A: (cell type enhanced, 2.7 nCPM)
- C1orf116: (cell type enhanced, 126.2 nCPM)
- NOXA1: (cell type enhanced, 69.0 nCPM)
- IL17RE: (cell type enhanced, 83.8 nCPM)
- NLRP8: (cell type enhanced, 2.6 nCPM)
- GATA4 (GATA binding protein 4): (cell type enhanced, 16.4 nCPM)
- MYRF: (cell type enhanced, 150.5 nCPM)
- FXYD3: (cell type enhanced, 18.3 nCPM)
- TMEM92: (cell type enhanced, 36.0 nCPM)
- BCKDHA: (cell type enhanced, 7.5 nCPM)
- RILP: (cell type enhanced, 4.7 nCPM)
- CMTM4: (cell type enhanced, 225.6 nCPM)
- SMPDL3A: (cell type enhanced, 150.2 nCPM)
- B3GNT3: (cell type enhanced, 110.1 nCPM)
- APOL1: (cell type enhanced, 326.6 nCPM)
- GPHB5: (cell type enhanced, 1.0 nCPM)
- CHST5: (cell type enhanced, 6.3 nCPM)
- VEGFA (vascular endothelial growth factor A): (cell type enhanced, 301.1 nCPM)
- TCF7L2: (cell type enhanced, 1101.0 nCPM)
- RASSF6: (cell type enhanced, 422.4 nCPM)
- ESRP1: (cell type enhanced, 227.0 nCPM)
- GATA5: (cell type enhanced, 15.7 nCPM)
- WFIKKN1: (cell type enhanced, 6.0 nCPM)
- GALNT12: (cell type enhanced, 121.9 nCPM)
- FAR1: (cell type enhanced, 432.5 nCPM)
- SULT1E1: (cell type enhanced, 15.5 nCPM)
- POLD4: (cell type enhanced, 194.5 nCPM)
- MIA: (group enriched, 68.0 nCPM)
- SLC9A4: (cell type enhanced, 58.0 nCPM)
- ETNK1: (cell type enhanced, 671.1 nCPM)
- SYTL2: (cell type enhanced, 1989.1 nCPM)
- NPSR1: (cell type enhanced, 44.3 nCPM)
- EEIG1: (cell type enhanced, 440.3 nCPM)
- ENSG00000260342: (cell type enhanced, 20.2 nCPM)
- SLC22A23: (cell type enhanced, 612.4 nCPM)
- EIF4EBP3: (cell type enhanced, 14.3 nCPM)
- TMPRSS3: (cell type enhanced, 39.4 nCPM)
- DEFB4A: (group enriched, 67.9 nCPM)
- KCTD14: (cell type enhanced, 26.8 nCPM)
- RNASE1: (cell type enhanced, 1836.7 nCPM)
- LASP1: (cell type enhanced, 290.5 nCPM)
- MST1R: (cell type enhanced, 110.4 nCPM)
- RNF128: (cell type enhanced, 208.4 nCPM)
- PLXNB2: (cell type enhanced, 205.3 nCPM)
- PLAAT2: (cell type enhanced, 124.2 nCPM)
- IGHV2-5: (cell type enhanced, 1.4 nCPM)
- LIN37: (cell type enhanced, 1.0 nCPM)
- NRG4: (cell type enhanced, 113.6 nCPM)
- DSG2: (cell type enhanced, 389.2 nCPM)
- AKR1C3: (cell type enhanced, 432.1 nCPM)
- ADCY4: (cell type enhanced, 5.3 nCPM)
- ADAM28: (cell type enhanced, 358.7 nCPM)
- NANOG: (cell type enhanced, 2.7 nCPM)
- USP29: (cell type enhanced, 1.2 nCPM)
- BCL2L15: (cell type enhanced, 48.4 nCPM)
- FAM3B (FAM3 metabolism regulating signaling molecule B): (cell type enhanced, 267.4 nCPM)
- EXOC3L4: (cell type enhanced, 30.0 nCPM)
- EFNB1: (cell type enhanced, 55.4 nCPM)
- IFI27: (cell type enhanced, 1146.0 nCPM)
- ACY3: (cell type enhanced, 20.1 nCPM)
- RHBDL2: (cell type enhanced, 121.4 nCPM)
- LAMB3: (cell type enhanced, 339.6 nCPM)
- GKN1: (cell type enriched, 48851.1 nCPM)
- TENT5A: (cell type enhanced, 376.5 nCPM)
- GALNT5 (polypeptide N-acetylgalactosaminyltransferase 5): (cell type enhanced, 146.9 nCPM)
- TEP1 (telomerase associated protein 1): (cell type enhanced, 55.7 nCPM)
- MYO5C: (cell type enhanced, 223.9 nCPM)
- MRAP2: (cell type enhanced, 33.3 nCPM)
- POF1B (POF1B actin binding protein): (cell type enhanced, 171.6 nCPM)
- SLC9A1: (cell type enhanced, 376.8 nCPM)
- SACK1E: (cell type enhanced, 252.7 nCPM)
- HSH2D: (cell type enhanced, 69.5 nCPM)
- MUC1: (cell type enhanced, 271.9 nCPM)
- PDX1: (cell type enhanced, 5.7 nCPM)
- CAPN9: (cell type enhanced, 239.3 nCPM)
- IGLC7: (group enriched, 225.7 nCPM)
- FOXA2: (cell type enhanced, 103.1 nCPM)
- ACKR4: (cell type enhanced, 20.0 nCPM)
- ADAM15: (cell type enhanced, 119.5 nCPM)
- LGALS3BP: (cell type enhanced, 490.9 nCPM)
- SEL1L3: (cell type enhanced, 251.5 nCPM)
- MUC3A: (cell type enhanced, 45.7 nCPM)
- EPS8L3: (cell type enhanced, 62.8 nCPM)
- EHBP1L1: (cell type enhanced, 142.2 nCPM)
- ATP2A3: (cell type enhanced, 350.4 nCPM)
- DUOXA2: (cell type enhanced, 402.5 nCPM)
- S100P: (cell type enhanced, 4417.9 nCPM)
- GATA6: (cell type enhanced, 183.6 nCPM)
- PIP5KL1 (phosphatidylinositol-4-phosphate 5-kinase like 1): (cell type enhanced, 18.6 nCPM)
- ENSG00000259784: (cell type enhanced, 3.2 nCPM)
- RSAD2: (cell type enhanced, 93.8 nCPM)
- ZSCAN4: (cell type enhanced, 1.3 nCPM)
- RFLNA: (cell type enhanced, 165.2 nCPM)
- CCR6: (cell type enhanced, 1.8 nCPM)
- IGLV3-25: (cell type enhanced, 2.3 nCPM)
- INAVA: (cell type enhanced, 78.4 nCPM)
- ABHD2: (cell type enhanced, 670.3 nCPM)
- CPT1B (carnitine palmitoyltransferase 1B): (cell type enhanced, 14.8 nCPM)
- MRGPRX3: (cell type enhanced, 1.2 nCPM)
- XK: (cell type enhanced, 47.7 nCPM)
- ARHGEF5 (Rho guanine nucleotide exchange factor 5): (cell type enhanced, 8.0 nCPM)
- ENSG00000251537: (cell type enhanced, 8.5 nCPM)
- GSDMB: (cell type enhanced, 146.5 nCPM)
- PSAPL1 (prosaposin like 1): (cell type enriched, 543.0 nCPM)
- KLF2: (cell type enhanced, 532.3 nCPM)
- NR0B2: (cell type enhanced, 33.8 nCPM)
- AKR7L: (cell type enhanced, 18.5 nCPM)
- ANKRD36C: (cell type enhanced, 1110.4 nCPM)
- TFF1: (cell type enriched, 32436.2 nCPM)
- OAS1: (cell type enhanced, 123.9 nCPM)
- LTK: (cell type enhanced, 12.8 nCPM)
- MMP15: (cell type enhanced, 39.9 nCPM)
- AXDND1: (cell type enhanced, 62.4 nCPM)
- AMTN: (cell type enhanced, 22.5 nCPM)
- KCNK1: (cell type enhanced, 553.2 nCPM)
- AKR1B10: (cell type enhanced, 853.4 nCPM)
- SIRT7: (cell type enhanced, 121.6 nCPM)
- IGLV1-40: (cell type enhanced, 1.3 nCPM)
- TMEM163: (cell type enhanced, 352.9 nCPM)
- RASAL1: (cell type enhanced, 55.5 nCPM)
- LGALS9: (cell type enhanced, 157.9 nCPM)
- SGSM3: (cell type enhanced, 142.9 nCPM)
- STS: (cell type enhanced, 244.3 nCPM)
- CCDC195: (cell type enhanced, 1.0 nCPM)
- PYCR1: (cell type enhanced, 49.6 nCPM)
- GBP4 (guanylate binding protein 4): (cell type enhanced, 26.6 nCPM)
- DISP1: (cell type enhanced, 272.1 nCPM)
- CBLC: (cell type enhanced, 84.1 nCPM)
- DOP1B: (cell type enhanced, 182.8 nCPM)
- NKX6-3 (NK6 homeobox 3): (cell type enhanced, 1.1 nCPM)
- SMIM44 (small integral membrane protein 44): (cell type enhanced, 4.3 nCPM)
- ADTRP: (cell type enhanced, 166.3 nCPM)
- TOX3: (cell type enhanced, 244.0 nCPM)
- TFF2: (cell type enriched, 11062.6 nCPM)
- BSX: (cell type enhanced, 1.0 nCPM)
- MC1R: (cell type enhanced, 3.4 nCPM)
- PTPRR: (cell type enhanced, 163.5 nCPM)
- PRSS12: (cell type enhanced, 173.7 nCPM)
- POLR2J3: (cell type enhanced, 1.5 nCPM)
- MROH9: (cell type enhanced, 43.6 nCPM)
- ACER2: (cell type enhanced, 748.9 nCPM)
- IL17REL: (cell type enhanced, 23.0 nCPM)
- CAPN8: (cell type enriched, 1721.3 nCPM)
- CA9: (cell type enhanced, 82.8 nCPM)
- PLA2G10: (cell type enhanced, 89.6 nCPM)
- SMCO2 (single-pass membrane protein with coiled-coil domains 2): (cell type enhanced, 6.8 nCPM)
- CEACAM5: (group enriched, 51.2 nCPM)
- PLA2G4D: (cell type enhanced, 2.3 nCPM)
- GSDMD: (cell type enhanced, 28.7 nCPM)
- CDC42BPG: (cell type enhanced, 37.5 nCPM)
- SIM2: (cell type enhanced, 38.8 nCPM)
- AGR3 (anterior gradient 3, protein disulphide isomerase family member): (cell type enhanced, 426.3 nCPM)
- LPCAT4 (lysophosphatidylcholine acyltransferase 4): (cell type enhanced, 240.6 nCPM)
- PIP4K2C: (cell type enhanced, 94.9 nCPM)
- SLC7A11: (cell type enhanced, 335.6 nCPM)
- IGSF9 (immunoglobulin superfamily member 9): (cell type enhanced, 80.7 nCPM)
- GCNT1: (cell type enhanced, 477.5 nCPM)
- CISD3: (cell type enhanced, 40.0 nCPM)
- P3H2: (cell type enhanced, 401.2 nCPM)
- PLA2G4F: (cell type enhanced, 17.3 nCPM)
- LAMA3: (cell type enhanced, 544.5 nCPM)
- CTSE: (cell type enhanced, 1602.4 nCPM)
- CYP2S1: (cell type enhanced, 232.1 nCPM)
- MAL2: (cell type enhanced, 564.0 nCPM)
- MCU: (cell type enhanced, 945.3 nCPM)
- TSPAN8: (cell type enhanced, 999.0 nCPM)
- KAZALD1: (cell type enhanced, 54.9 nCPM)
- CORO2A: (cell type enhanced, 128.8 nCPM)
- AKR1C1: (cell type enhanced, 323.8 nCPM)
- C6orf141: (cell type enhanced, 45.0 nCPM)
- DDX60: (cell type enriched, 404.9 nCPM)
- ANO1: (cell type enhanced, 164.3 nCPM)
- IGHV4-61: (group enriched, 1.2 nCPM)
- ICOSLG: (cell type enhanced, 2.7 nCPM)
- SSTR1: (cell type enhanced, 73.7 nCPM)
- UGT2B15: (cell type enhanced, 12.5 nCPM)
- PAQR8: (cell type enhanced, 1.6 nCPM)
- TMEM86B: (cell type enhanced, 20.2 nCPM)
- SERPINB7: (cell type enhanced, 16.9 nCPM)
- PIK3C2B: (cell type enhanced, 97.8 nCPM)
- DUOX2 (dual oxidase 2): (group enriched, 1151.8 nCPM)
- IYD: (cell type enhanced, 14.0 nCPM)
- PSCA: (group enriched, 7558.7 nCPM)
- SLC2A13: (cell type enhanced, 366.2 nCPM)
- GCNT3: (cell type enhanced, 82.9 nCPM)
- NHERF4: (cell type enhanced, 39.4 nCPM)
- B3GNT7: (cell type enhanced, 116.9 nCPM)
- FUT2: (cell type enhanced, 110.1 nCPM)
- SLC27A4: (cell type enhanced, 392.4 nCPM)
- TJP3: (cell type enhanced, 173.4 nCPM)
- KRT20: (cell type enhanced, 12.8 nCPM)
- ATP8B1: (cell type enhanced, 566.4 nCPM)
- NMUR2: (cell type enhanced, 20.9 nCPM)
- MRPL12: (cell type enhanced, 15.1 nCPM)
- LRRC66: (cell type enhanced, 16.7 nCPM)
- CXCL11: (cell type enhanced, 5.8 nCPM)
- ASPRV1: (cell type enhanced, 1.2 nCPM)
- MAP7D2: (cell type enhanced, 120.3 nCPM)
- RECQL5: (cell type enhanced, 88.1 nCPM)
- ANGPTL1 (angiopoietin like 1): (cell type enhanced, 185.4 nCPM)
- OSBPL7: (cell type enhanced, 151.6 nCPM)
- ARPC4-TTLL3: (cell type enhanced, 11.1 nCPM)
- SHH: (cell type enhanced, 41.6 nCPM)
- SPIRE2: (cell type enhanced, 142.3 nCPM)
- RASEF: (cell type enhanced, 1189.5 nCPM)
- MUC13: (cell type enhanced, 133.2 nCPM)
- ARPIN-AP3S2 (ARPIN-AP3S2 readthrough): (cell type enhanced, 1.1 nCPM)
- TLR3: (cell type enhanced, 30.3 nCPM)
- NKX6-2: (group enriched, 100.9 nCPM)
- AKR1C2 (aldo-keto reductase family 1 member C2): (cell type enhanced, 332.8 nCPM)
- BAIAP2L1: (cell type enhanced, 734.9 nCPM)
- ITPR3: (cell type enhanced, 220.8 nCPM)
- CLEC19A: (cell type enhanced, 9.9 nCPM)
- DEFB4B: (cell type enhanced, 1.2 nCPM)
- FER1L6: (group enriched, 1012.8 nCPM)
- PHACTR2: (cell type enhanced, 532.1 nCPM)
- SLC10A5: (cell type enhanced, 10.6 nCPM)
- FZD5: (cell type enhanced, 61.7 nCPM)
- FOXQ1 (forkhead box Q1): (cell type enhanced, 456.5 nCPM)
- GPX2: (cell type enhanced, 761.2 nCPM)
- SRMS: (cell type enhanced, 9.0 nCPM)
- FA2H: (cell type enhanced, 556.4 nCPM)
- ARHGAP42: (cell type enhanced, 473.7 nCPM)
- PLS1: (cell type enhanced, 260.6 nCPM)
- PKIB: (cell type enhanced, 281.0 nCPM)
- CDCP1: (cell type enhanced, 153.3 nCPM)
- SULT1C2: (cell type enhanced, 934.3 nCPM)
- TJP2 (tight junction protein 2): (cell type enhanced, 39.9 nCPM)
- IGKV3-11: (cell type enhanced, 2.6 nCPM)
- NGEF: (cell type enhanced, 42.0 nCPM)
- PPARG: (cell type enhanced, 753.3 nCPM)
- CIST1: (cell type enhanced, 140.1 nCPM)
- RHPN2: (cell type enhanced, 503.0 nCPM)
- EIF5AL1: (cell type enhanced, 26.4 nCPM)
- TLR4: (cell type enhanced, 1.0 nCPM)
- GIPR: (cell type enhanced, 94.6 nCPM)
- FSIP2: (cell type enhanced, 172.9 nCPM)
- GALE: (cell type enhanced, 187.3 nCPM)
- TMEM54: (cell type enhanced, 335.0 nCPM)
- LINGO1: (cell type enhanced, 346.1 nCPM)
- CASP7: (cell type enhanced, 134.8 nCPM)
- SLC5A5: (group enriched, 851.9 nCPM)
- HNF4A: (cell type enhanced, 210.3 nCPM)
- C19orf33: (cell type enhanced, 752.4 nCPM)
- SEMA3E: (cell type enhanced, 67.1 nCPM)
- VSTM5: (cell type enhanced, 9.8 nCPM)
- RETSAT: (cell type enhanced, 85.8 nCPM)
- ASPHD2: (cell type enhanced, 36.9 nCPM)
- SLC17A9: (cell type enhanced, 17.3 nCPM)
- SMG8: (cell type enhanced, 3.2 nCPM)
- ENSG00000267261: (cell type enhanced, 13.4 nCPM)
- FOXA3 (forkhead box A3): (cell type enhanced, 92.2 nCPM)
- ARHGAP11B (Rho GTPase activating protein 11B): (cell type enhanced, 1.1 nCPM)
- KLHDC7A: (cell type enhanced, 15.8 nCPM)
